microRNA set: neurotransmitter catabolic process (GO:0042135)
Species: Mus musculus
Database: miEAA, GO Annotations indirect mature

microRNAs (19):
- mmu-miR-1264-3p
- mmu-miR-129-1-3p
- mmu-miR-129-2-3p
- mmu-miR-1905
- mmu-miR-204-5p
- mmu-miR-211-5p
- mmu-miR-3064-5p
- mmu-miR-3085-3p
- mmu-miR-3087-3p
- mmu-miR-3097-3p
- mmu-miR-329-3p
- mmu-miR-343
- mmu-miR-3473d
- mmu-miR-362-3p
- mmu-miR-544-5p
- mmu-miR-667-3p
- mmu-miR-674-5p
- mmu-miR-717
- mmu-miR-881-3p
